Best1 retinopathy
Homo sapiens, Enrichr library Rare Diseases GeneRIF Gene Lists

Set type: genes associated with a disease
Resource: https://www.ncbi.nlm.nih.gov/gene/about-generif

Genes (17):
ABCA4 ANO1 BEST1 BEST2 BEST3 BEST4 BMP4 HTRA1 IMPG1 IMPG2 KCNN4 MERTK MMP9 PRPH2 RPE65 TIMP3 VEGFA
